Magnesium iModulon
Escherichia coli K-12 MG1655, iModulonDB, dataset modulome

Regulator: PhoP
Function: Magnesium sensing and transport; magnesium-limitation response
Category: Metal Homeostasis
Overlap with the known regulon: precision 26%, recall 55%
Method: independent component analysis of an RNA expression compendium
Expression variance explained: 0.16%

Member genes:
- hemL (b0154): glutamate-1-semialdehyde aminotransferase [Coenzyme transport and metabolism]
- ecpB (b0292): putative fimbrial chaperone EcpB [Cell wall/membrane/envelope biogenesis]
- ecpA (b0293): common pilus major subunit [Function unknown]
- ecpR (b0294): DNA-binding transcriptional dual regulator MatA [Transcription]
- borD (b0557): DLP12 prophage; prophage lipoprotein BorD [Function unknown]
- ompT (b0565): outer membrane protease VII (outer membrane protein 3b) [Cell wall/membrane/envelope biogenesis]
- pagP (b0622): Lipid IVA palmitoyltransferase [Cell wall/membrane/envelope biogenesis]
- ompX (b0814): outer membrane protein X [Cell wall/membrane/envelope biogenesis]
- dacC (b0839): D-alanyl-D-alanine carboxypeptidase DacC [Cell wall/membrane/envelope biogenesis]
- ybjG (b0841): undecaprenyl pyrophosphate phosphatase [Lipid transport and metabolism]
- ybjX (b0877): DUF535 domain-containing protein YbjX [Function unknown]
- phoQ (b1129): sensory histidine kinase PhoQ [Signal transduction mechanisms]
- phoP (b1130): DNA-binding transcriptional dual regulator PhoP [Transcription]
- iraM (b1160): anti-adaptor protein IraM, inhibitor of sigma(S) proteolysis [Transcription]
- pdeR (b1285): cyclic di-GMP phosphodiesterase PdeR [Signal transduction mechanisms]
- maeA (b1479): malate dehydrogenase, NAD-requiring [Energy production and conversion]
- ydeS (b1504): putative fimbrial protein YdeS [Cell motility]
- ydeT (b1505): fimbrial usher domain-containing protein YdeT [Cell motility]
- ynfB (b1583): DUF1283 domain-containing protein YnfB [Function unknown]
- speG (b1584): spermidine N-acetyltransferase [Translation, ribosomal structure and biogenesis]
- asr (b1597): acid shock protein
- tqsA (b1601): autoinducer 2 exporter [Signal transduction mechanisms]
- rstA (b1608): DNA-binding transcriptional regulator RstA [Transcription]
- rstB (b1609): sensory histidine kinase RstB [Signal transduction mechanisms]
- slyB (b1641): outer membrane lipoprotein SlyB [Cell wall/membrane/envelope biogenesis]
- yoaE (b1816): putative inner membrane protein [Inorganic ion transport and metabolism]
- yebO (b1825): uncharacterized protein YebO [Function unknown]
- mgrB (b1826): PhoQ kinase inhibitor [Function unknown]
- yodB (b1974): putative cytochrome [Energy production and conversion]
- lpxT (b2174): Kdo2-lipid A phosphotransferase [Lipid transport and metabolism]
- pmrD (b2259): signal transduction protein PmrD [Function unknown]
- tadA (b2559): tRNA adenosine(34) deaminase [Nucleotide transport and metabolism]
- pgpC (b2560): phosphatidylglycerophosphatase C [Amino acid transport and metabolism]
- queE (b2777): putative 7-carboxy-7-deazaguanine synthase QueE [Nucleotide transport and metabolism]
- mlaD (b3193): intermembrane phospholipid transport system, substrate binding protein MlaD [Secondary metabolites biosynthesis, transport, and catabolism]
- mlaE (b3194): intermembrane phospholipid transport system, integral membrane subunit MlaE [Secondary metabolites biosynthesis, transport, and catabolism]
- mlaF (b3195): intermembrane phospholipid transport system, ATP binding subunit MlaF [Inorganic ion transport and metabolism]
- gadW (b3515): DNA-binding transcriptional dual regulator GadW [Transcription]
- fabR (b3963): DNA-binding transcriptional repressor FabR [Transcription]
- proP (b4111): osmolyte:H(+) symporter ProP [Amino acid transport and metabolism]
- mgtA (b4242): Mg(2(+)) importing P-type ATPase [Inorganic ion transport and metabolism]
- opgB (b4359): phosphoglycerol transferase I [Cell wall/membrane/envelope biogenesis]
- yoaL (b4751): protein YoaL
